Organism: Drosophila melanogaster
Source: Alliance of Genome Resources disease annotations
Evidence codes: IEA electronic annotation

Associated genes (119):
- Ank (Ankyrin): marker via orthology, IEA based on Ank3 (Rno)
- Ank2 (Ankyrin 2): marker via orthology, IEA based on Ank3 (Rno)
- Argk1 (Arginine kinase 1): marker via orthology, IEA based on Ckmt1 (Rno)
- Argk2 (Arginine kinase 2): marker via orthology, IEA based on Ckmt1 (Rno)
- ase (asense): marker via orthology, IEA based on Ascl1 (Rno)
- AstC-R1 (Allatostatin C receptor 1): marker via orthology, IEA based on Sstr4 (Rno)
- AstC-R2 (Allatostatin C receptor 2): marker via orthology, IEA based on Sstr4 (Rno)
- Atg6 (Autophagy-related 6): marker via orthology, IEA based on Becn1 (Rno)
- Calx (Na/Ca-exchange protein): marker via orthology, IEA based on Slc8a1 (Rno), Slc8a2 (Rno), Slc8a3 (Rno)
- CG10226 (uncharacterized protein): marker via orthology, IEA based on Abcb1b (Rno)
- CG11155 (uncharacterized protein): implicated via orthology, IEA based on Grik1 (Rno)
- CG15279 (uncharacterized protein): marker via orthology, IEA based on Slc6a8 (Rno)
- CG30103 (uncharacterized protein): marker via orthology, IEA based on Nt5e (Rno)
- CG31121 (uncharacterized protein): marker via orthology, IEA based on Abcg2 (Rno)
- CG3860 (uncharacterized protein): marker via orthology, IEA based on Osbpl2 (Rno)
- CG42249 (uncharacterized protein): marker via orthology, IEA based on Nt5e (Rno)
- CG4546 (uncharacterized protein): marker via orthology, IEA based on Ckmt1 (Rno)
- CG7497 (uncharacterized protein): implicated via orthology, IEA based on Ptger2 (Rno)
- clumsy (clumsy): implicated via orthology, IEA based on Grik1 (Rno)
- CRMP (Collapsin Response Mediator Protein): marker via orthology, IEA based on Dpysl2 (Rno)
- CycD (Cyclin D): implicated via orthology, IEA based on Ccnd1 (Rno)
- Dab (Disabled): marker via orthology, IEA based on Dab1 (Rno)
- Dcp-1 (Death caspase-1): marker via orthology, IEA based on Casp3 (Rno)
- Decay (Death executioner caspase related to Apopain/Yama): implicated via orthology, IEA based on Casp6 (Rno) | marker via orthology, IEA based on Casp3 (Rno)
- Dhpr (Dihydropteridine reductase): marker via orthology, IEA based on Qdpr (Rno)
- Dif (Dorsal-related immunity factor): implicated via orthology, IEA based on Rela (Rno)
- dl (dorsal): implicated via orthology, IEA based on Rela (Rno)
- Drice (Death related ICE-like caspase): marker via orthology, IEA based on Casp3 (Rno)
- Drip (drip): marker via orthology, IEA based on Aqp1 (Rno) | implicated via orthology, IEA based on Aqp4 (Rno)
- Dronc (Death regulator Nedd2-like caspase): marker via orthology, IEA based on Casp2 (Rno)
- Dys (Dystrophin): marker via orthology, IEA based on Dmd (Rno)
- Egfr (Epidermal growth factor receptor): implicated via orthology, IEA based on Erbb4 (Rno)
- Eglp1 (Entomoglyceroporin 1): implicated via orthology, IEA based on Aqp4 (Rno)
- Eglp2 (Entomoglyceroporin 2): marker via orthology, IEA based on Aqp1 (Rno) | implicated via orthology, IEA based on Aqp4 (Rno)
- Eglp3 (Entomoglyceroporin 3): marker via orthology, IEA based on Aqp1 (Rno) | implicated via orthology, IEA based on Aqp4 (Rno)
- Eglp4 (Entomoglyceroporin 4): marker via orthology, IEA based on Aqp1 (Rno) | implicated via orthology, IEA based on Aqp4 (Rno)
- Fak (Focal adhesion kinase): marker via orthology, IEA based on Ptk2b (Rno)
- fne (found in neurons): marker via orthology, IEA based on Elavl4 (Rno)
- Gabat (gamma-aminobutyric acid transaminase): implicated via orthology, IEA based on Abat (Rno)
- Gli (Gliotactin): marker via orthology, IEA based on Nlgn2 (Rno)
- GluRIA (Glutamate receptor IA): marker via orthology, IEA based on Gria1 (Rno), Gria2 (Rno)
- GluRIB (Glutamate receptor IB): marker via orthology, IEA based on Gria1 (Rno), Gria2 (Rno)
- GluRIIB (Glutamate receptor IIB): implicated via orthology, IEA based on Grik1 (Rno)
- GluRIID (Glutamate receptor IID): implicated via orthology, IEA based on Grik1 (Rno)
- GluRIIE (Glutamate receptor IIE): implicated via orthology, IEA based on Grik1 (Rno)
- gskt (gasket): marker via orthology, IEA based on Gsk3b (Rno)
- His2A:CG31618 (histone H2A): implicated via orthology, IEA based on H2ax (Rno)
- His2A:CG33808 (histone H2A): implicated via orthology, IEA based on H2ax (Rno)
- His2A:CG33814 (histone H2A): implicated via orthology, IEA based on H2ax (Rno)
- His2A:CG33817 (histone H2A): implicated via orthology, IEA based on H2ax (Rno)
- His2A:CG33820 (histone H2A): implicated via orthology, IEA based on H2ax (Rno)
- His2A:CG33823 (histone H2A): implicated via orthology, IEA based on H2ax (Rno)
- His2A:CG33826 (histone H2A): implicated via orthology, IEA based on H2ax (Rno)
- His2A:CG33829 (histone H2A): implicated via orthology, IEA based on H2ax (Rno)
- His2A:CG33832 (histone H2A): implicated via orthology, IEA based on H2ax (Rno)
- His2A:CG33835 (histone H2A): implicated via orthology, IEA based on H2ax (Rno)
- His2A:CG33838 (histone H2A): implicated via orthology, IEA based on H2ax (Rno)
- His2A:CG33841 (histone H2A): implicated via orthology, IEA based on H2ax (Rno)
- His2A:CG33844 (histone H2A): implicated via orthology, IEA based on H2ax (Rno)
- His2A:CG33847 (histone H2A): implicated via orthology, IEA based on H2ax (Rno)
- His2A:CG33850 (histone H2A): implicated via orthology, IEA based on H2ax (Rno)
- His2A:CG33853 (histone H2A): implicated via orthology, IEA based on H2ax (Rno)
- His2A:CG33856 (histone H2A): implicated via orthology, IEA based on H2ax (Rno)
- His2A:CG33859 (histone H2A): implicated via orthology, IEA based on H2ax (Rno)
- His2A:CG33862 (histone H2A): implicated via orthology, IEA based on H2ax (Rno)
- His2A:CG33865 (histone H2A): implicated via orthology, IEA based on H2ax (Rno)
- Ho (Heme oxygenase): marker via orthology, IEA based on Hmox1 (Rno)
- Hsc70-1 (Heat shock protein 70 cognate 1): marker via orthology, IEA based on HSPA1A (Hsa)
- HtrA2 (HTRA2-related serine protease): marker via orthology, IEA based on Htra2 (Rno)
- Ih (I[[h]] channel): marker via orthology, IEA based on Hcn1 (Rno)
- inaC (inactivation no afterpotential C): marker via orthology, IEA based on Prkcb (Rno)
- Irk1 (Inwardly rectifying potassium channel 1): marker via orthology, IEA based on Kcnj11 (Rno)
- KaiR1D (Kainate-type ionotropic glutamate receptor subunit 1D): implicated via orthology, IEA based on Grik1 (Rno)
- Kul (Kuzbanian-like): marker via orthology, IEA based on Adam10 (Rno)
- kuz (kuzbanian): marker via orthology, IEA based on Adam10 (Rno)
- l(1)sc (lethal of scute): marker via orthology, IEA based on Ascl1 (Rno)
- Lcch3 (Ligand-gated chloride channel homolog 3): marker via orthology, IEA based on Gabrb3 (Rno)
- Lis-1 (Lissencephaly-1): marker via orthology, IEA based on Pafah1b1 (Rno)
- Marf (Mitochondrial assembly regulatory factor): marker via orthology, IEA based on Mfn1 (Rno)
- Mdr49 (Multi drug resistance 49): marker via orthology, IEA based on Abcb1b (Rno)
- Mdr50 (Multi drug resistance 50): marker via orthology, IEA based on Abcb1b (Rno)
- Mdr65 (Multi drug resistance 65): marker via orthology, IEA based on Abcb1b (Rno)
- Mef2 (Myocyte enhancer factor 2): marker via orthology, IEA based on Mef2c (Rno)
- Meltrin (meltrin): marker via orthology, IEA based on Adam9 (Rno)
- MRP (Multidrug-Resistance like Protein 1): marker via orthology, IEA based on Abcc2 (Rno)
- mTor (mechanistic Target of rapamycin): implicated via orthology, IEA based on Mtor (Rno)
- NLaz (Neural Lazarillo): marker via orthology, IEA based on Apod (Rno)
- Nlg1 (Neuroligin 1): marker via orthology, IEA based on Nlgn1 (Rno), Nlgn2 (Rno)
- Nlg2 (Neuroligin 2): marker via orthology, IEA based on Nlgn1 (Rno), Nlgn2 (Rno)
- Nlg3 (Neuroligin 3): marker via orthology, IEA based on Nlgn1 (Rno), Nlgn2 (Rno)
- Nlg4 (Neuroligin 4): marker via orthology, IEA based on Nlgn1 (Rno)
- Nmdar1 (NMDA receptor 1): marker via orthology, IEA based on Grin1 (Rno)
- Nmdar2 (NMDA receptor 2): marker via orthology, IEA based on Grin2a (Rno), Grin2b (Rno)
- NT5E-2 (Ecto-5'-nucleotidase 2): marker via orthology, IEA based on Nt5e (Rno)
- Ogg1 (8-oxoguanine DNA glycosylase): marker via orthology, IEA based on Ogg1 (Rno)
- Paf-AHalpha (Platelet-activating factor acetylhydrolase alpha): marker via orthology, IEA based on Pafah1b2 (Rno)
- Pbgs (Porphobilinogen synthase): marker via orthology, IEA based on Alad (Rno)
- Pkc53E (Protein C kinase 53E): marker via orthology, IEA based on Prkcb (Rno)
- PolG1 (DNA polymerase gamma subunit 1): marker via orthology, IEA based on Polg (Rno)
- Prip (prip): marker via orthology, IEA based on Aqp1 (Rno)
- pros (prospero): marker via orthology, IEA based on Prox1 (Rno)
- Ptp99A (Protein tyrosine phosphatase 99A): marker via orthology, IEA based on Ptprz1 (Rno)
- Rat1 (Rat1 5'-3' exoribonuclease): marker via orthology, IEA based on Xrn2 (Rno)
- Rrp1 (Recombination repair protein 1): marker via orthology, IEA based on Apex1 (Rno)
- sc (scute): marker via orthology, IEA based on Ascl1 (Rno)
- sgg (shaggy): marker via orthology, IEA based on Gsk3b (Rno)
- Shaw (Shaker cognate w): marker via orthology, IEA based on Kcnc4 (Rno)
- Shawl (Shaw-like): marker via orthology, IEA based on Kcnc4 (Rno)
- Sod2 (Superoxide dismutase 2 (Mn)): marker via orthology, IEA based on Sod2 (Rno)
- Src42A (Src oncogene at 42A): implicated via orthology, IEA based on Src (Rno)
- Sur (Sulfonylurea receptor): marker via orthology, IEA based on Abcc8 (Rno)
- Syn1 (Syntrophin-like 1): marker via orthology, IEA based on Snta1 (Rno)
- Task6 (TWIK-related acid-sensitive K[+] channel 6): marker via orthology, IEA based on Kcnk3 (Rno)
- Task7 (TWIK-related acid-sensitive K[+] channel 7): marker via orthology, IEA based on Kcnk3 (Rno)
- tefu (telomere fusion): marker via orthology, IEA based on Atm (Rno)
- TFAM (mitochondrial transcription factor A): marker via orthology, IEA based on Tfam (Rno)
- tsr (twinstar): marker via orthology, IEA based on Cfl1 (Rno)
- veil (veil): marker via orthology, IEA based on Nt5e (Rno)
- vn (vein): marker via orthology, IEA based on Nrg1 (Rno)

Disease: status epilepticus
A prolonged seizure or seizures repeated frequently enough to prevent recovery between episodes occurring over a period of 20-30 minutes. The most common subtype is generalized tonic-clonic status epilepticus, a potentially fatal condition associated with neuronal injury and respiratory and metabolic dysfunction. Nonconvulsive forms include petit mal status and complex partial status, which may manifest as behavioral disturbances. Simple partial status epilepticus consists of persistent motor, sensory, or autonomic seizures that do not impair cognition (see also EPILEPSIA PARTIALIS CONTINUA). Subclinical status epilepticus generally refers to seizures occurring in an unresponsive or comatose individual in the absence of overt signs of seizure activity. (From N Engl J Med 1998 Apr 2;338(14):970-6; Neurologia 1997 Dec;12 Suppl 6:25-30)
Identifier: DOID:1824
Synonyms: absence status; Complex Partial Status Epilepticus; Electrographic Status Epilepticus; Generalized Convulsive Status Epilepticus; Generalized Status Epilepticus; grand mal status
Parent terms: is a epilepsy
